Vasculitis
Homo sapiens, Human Phenotype Ontology gene annotations

Inflammation of blood vessel.

Identifier: HP:0002633
Synonyms: Angiitis; Inflammation of blood vessel
Parent terms: is a Abnormal blood vessel morphology
Child terms with annotated genes: Vasculitis by anatomical site (20); Vasculitis by histology (1)

Genes with this phenotype in their diseases (52):
- ACP5 (acid phosphatase 5, tartrate resistant): Spondyloenchondrodysplasia (ORPHA:1855, occasional)
- ADA2 (adenosine deaminase 2): deficiency of adenosine deaminase 2 (OMIM:615688, 7/15)
- ARPC1B (actin related protein 2/3 complex subunit 1B): platelet abnormalities with eosinophilia and immune-mediated inflammatory disease (OMIM:617718)
- C4A (complement C4A (Chido/Rodgers blood group)): complement component 4a deficiency (OMIM:614380); Behçet disease (ORPHA:117, very frequent)
- CASP10 (caspase 10): Autoimmune lymphoproliferative syndrome (ORPHA:3261, occasional); autoimmune lymphoproliferative syndrome type 2A (OMIM:603909)
- CCR1 (C-C motif chemokine receptor 1): Behçet disease (ORPHA:117, very frequent)
- CD244 (CD244 molecule): rheumatoid arthritis (OMIM:180300)
- CFI (complement factor I): complement factor I deficiency (OMIM:610984)
- CIITA (class II major histocompatibility complex transactivator): rheumatoid arthritis (OMIM:180300)
- CTLA4 (cytotoxic T-lymphocyte associated protein 4): Granulomatosis with polyangiitis (ORPHA:900, very frequent)
- ERAP1 (endoplasmic reticulum aminopeptidase 1): Behçet disease (ORPHA:117, very frequent)
- FAS (Fas cell surface death receptor): Autoimmune lymphoproliferative syndrome (ORPHA:3261, occasional); autoimmune lymphoproliferative syndrome type 1 (OMIM:601859); Behçet disease (ORPHA:117, very frequent)
- FASLG (Fas ligand): Autoimmune lymphoproliferative syndrome (ORPHA:3261, occasional); autoimmune lymphoproliferative syndrome type 1 (OMIM:601859)
- HLA-B (major histocompatibility complex, class I, B): Giant cell arteritis (ORPHA:397, very frequent); Takayasu arteritis (ORPHA:3287, very frequent); Behçet disease (ORPHA:117, very frequent)
- HLA-DPA1 (major histocompatibility complex, class II, DP alpha 1): Granulomatosis with polyangiitis (ORPHA:900, very frequent)
- HLA-DPB1 (major histocompatibility complex, class II, DP beta 1): Granulomatosis with polyangiitis (ORPHA:900, very frequent)
- HLA-DRB1 (major histocompatibility complex, class II, DR beta 1): Giant cell arteritis (ORPHA:397, very frequent)
- IFIH1 (interferon induced with helicase C domain 1): Aicardi-Goutieres syndrome 7 (OMIM:615846, 1/5)
- IFNGR1 (interferon gamma receptor 1): Behçet disease (ORPHA:117, very frequent)
- IL10 (interleukin 10): rheumatoid arthritis (OMIM:180300); Behçet disease (ORPHA:117, very frequent)
- IL12A (interleukin 12A): Behçet disease (ORPHA:117, very frequent)
- IL12A-AS1 (IL12A antisense RNA 1): Behçet disease (ORPHA:117, very frequent)
- IL12B (interleukin 12B): Takayasu arteritis (ORPHA:3287, very frequent)
- IL23R (interleukin 23 receptor): Behçet disease (ORPHA:117, very frequent)
- KLRC4 (killer cell lectin like receptor C4): Behçet disease (ORPHA:117, very frequent)
- MAN2B2 (mannosidase alpha class 2B member 2): Congenital disorder of glycosylation, type 1EE (OMIM:621140, 1/1)
- MEFV (MEFV innate immunity regulator, pyrin): Familial Mediterranean fever (ORPHA:342, occasional); Behçet disease (ORPHA:117, very frequent)
- MLX (MAX dimerization protein MLX): Takayasu arteritis (ORPHA:3287, very frequent)
- MVK (mevalonate kinase): Hyperimmunoglobulinemia D with periodic fever (ORPHA:343, frequent)
- MYD88 (MYD88 innate immune signal transduction adaptor): Waldenström macroglobulinemia (ORPHA:33226, occasional)
- NFKBIL1 (NFKB inhibitor like 1): rheumatoid arthritis (OMIM:180300)
- NLRP3 (NLR family pyrin domain containing 3): Muckle-Wells syndrome (ORPHA:575, occasional)
- OAS2 (2'-5'-oligoadenylate synthetase 2): autoimmune interstitial lung, joint, and kidney disease (OMIM:621409, 1/1)
- OTULIN (OTU deubiquitinase with linear linkage specificity): autoinflammation, panniculitis, and dermatosis syndrome, autosomal recessive (OMIM:617099, 1/3)
- P4HA2 (prolyl 4-hydroxylase subunit alpha 2): Giant cell arteritis (ORPHA:397, very frequent)
- PRTN3 (proteinase 3): Granulomatosis with polyangiitis (ORPHA:900, very frequent)
- PSTPIP1 (proline-serine-threonine phosphatase interacting protein 1): hyperzincemia with functional zinc depletion (OMIM:601979)
- PTPN22 (protein tyrosine phosphatase non-receptor type 22): Giant cell arteritis (ORPHA:397, very frequent); Granulomatosis with polyangiitis (ORPHA:900, very frequent)
- SCN10A (sodium voltage-gated channel alpha subunit 10): Primary erythromelalgia (ORPHA:90026, occasional)
- SCN11A (sodium voltage-gated channel alpha subunit 11): Primary erythromelalgia (ORPHA:90026, occasional)
- SCN9A (sodium voltage-gated channel alpha subunit 9): Primary erythromelalgia (ORPHA:90026, occasional)
- SH2D1A (SH2 domain containing 1A): X-linked lymphoproliferative disease due to SH2D1A deficiency (OMIM:308240, 2/91)
- SLC22A4 (solute carrier family 22 member 4): rheumatoid arthritis (OMIM:180300)
- STAT4 (signal transducer and activator of transcription 4): Behçet disease (ORPHA:117, very frequent)
- TBK1 (TANK binding kinase 1): autoinflammation with arthritis and vasculitis (OMIM:620880, 1/3)
- TLR4 (toll like receptor 4): Behçet disease (ORPHA:117, very frequent)
- TNFRSF1A (TNF receptor superfamily member 1A): Tumor necrosis factor receptor 1 associated periodic syndrome (ORPHA:32960, occasional)
- TRAF3 (TNF receptor associated factor 3): immunodeficiency 132B (OMIM:621096, 2/2)
- TREX1 (three prime repair exonuclease 1): Aicardi-Goutieres syndrome 1 (OMIM:225750, 1/1)
- UBAC2 (UBA domain containing 2): Behçet disease (ORPHA:117, very frequent)
- WAS (WASP actin nucleation promoting factor): Wiskott-Aldrich syndrome (ORPHA:906, occasional)
- XIAP (X-linked inhibitor of apoptosis): X-linked lymphoproliferative disease due to SH2D1A deficiency (OMIM:308240, 2/91)

Genes in whose patients this phenotype was looked for and not seen (1):
- NLRP3 : Muckle-Wells syndrome (OMIM:191900, 0/1)

Further genes annotated to more specific terms (15):
PTPN6, LYN, POLR3F, DNASE1L3, PNP, SYK, PGM3, IL12RB1, NOD2, C1QB, DOCK8, DNASE1, HCK, FCGR2A, FCGR2B
